Organism: Mus musculus (genes given as human orthologs)
Source: ChEA3, ENCODE ChIP-seq library
Content: genes bound by the factor in one ENCODE ChIP-seq experiment

Putative targets (1818):
SLC16A1, VPS50, PDSS2, UCP2, PREP, PIH1D1, SNHG6, DYNC2I2, UEVLD, TESK1, CEP20, TSG101, RPL5, LAYN, CHFR, STOML1, NDUFB8, MCM6, CDK11B, FBXO48, DET1, UBALD1, METAP1, ITGB1, CADM1,
NIPA2, GALNT10, CBX3, RRBP1, EXOSC2, EP300, TCF3, PRXL2B, CCDC127, AP1S2, TAF11, EFHD2, ETV5, PCBD2, SEC13, PPP1CB, ALDH1L2, DDX24, KLF13, MED9, ATAD3A, SNAPIN, CAAP1, UNC45A, PPP1R13B,
RPL32, EID1, ABHD2, HSP90B1, JRK, CNBP, NDUFV3, DDHD2, PCNA, NEMF, CDK5RAP1, ATG4B, CHCHD7, CEP85, TPPP, NEAT1, ARL4C, NUDCD1, EIF3K, SACK1D, SEMA6A, B2M, EIF4H, MAML3, UBE2G2,
PSD, DNAJB9, PIAS4, NMT2, ARL6IP4, SOCS5, FBXO30, TAF15, MLST8, DRG2, RBM25, ARID4B, LRRC41, CNBD2, ENO2, TUBB2A, MRPS2, SDHAF2, DTX3, SEPHS2, HIBADH, ICE2, SCAP, PCGF6, RIPK2,
NUDT3, COL4A2, LYSMD3, DBN1, SEMA7A, COX10, PDCD11, ZBTB21, WRNIP1, CISD1, SNHG12, TCAM1P, RHOT1, FBXO28, TBC1D9B, RPS19BP1, SEC11A, DOT1L, ANP32E, XPC, FAM114A2, COX19, TRAPPC6B, SCAF11, AMER3,
LITAF, UBQLN2, ATOX1, TCF25, DPH7, VCPIP1, TRMT44, STARD5, UBA52, CBX5, MPG, ATRX, DNM3OS, TMX1, ZBTB49, PPP3R1, DNAJA3, CYC1, RELL2, AP4S1, PRICKLE1, TNS3, PRADC1, PNPT1, QSOX2,
SF1, TSEN54, RPE, CAPRIN2, MND1, MRM3, LETM1, RPS24, ZFP36L2, GRPEL1, ELL2, EIF3A, PRDX2, ETF1, FDX2, B4GALT3, ERBB2, CYP20A1, DEXI, NCK1, POLR2B, FOXF2, BASP1, NDUFS7, INSIG1,
HSPA12A, RGS19, PCYOX1L, EIF4EBP1, CRLS1, PHOSPHO2, KLF6, DPH6, IGFBP2, SLC38A12, LONP1, MRPS16, CACNB3, LAS1L, DVL2, SNX13, TUBA1A, TMEM106B, SOS1, OMG, ST3GAL1, TMEM167A, STN1, ADCK1, DDX23,
SDF2L1, HMGCL, ORC3, MCCC2, LDLRAD3, MAPRE3, TPST2, SENP3, OLFML2B, DAND5, FXR1, MRPS17, ZNF292, ZBTB43, HNRNPH1, ACER3, ARID5A, LDHA, STMN1, PTPN1, FAM3A, RPL27A, PEX13, PAG1, TOLLIP,
TM2D3, TMCO1, UBQLN1, NUP62, CIRBP, CSDE1, LRCH4, RMDN1, IFT20, KDELR3, DDX3X, SUMF1, NT5C, EWSR1, MRPS10, EXOC2, SCO1, MRPS14, SMAD4, FBXO11, SIN3B, RARA, RPL7L1, IK, ARL6,
MCU, ARPC2, SNHG4, NT5DC1, ZFP28, ULK4, NUFIP2, PITRM1, WDR74, SIX1, EIF2A, MLEC, SSBP1, SNAI1, RBSN, ELOVL5, PPME1, DPP3, RPRD2, ZSWIM7, NEMP1, MAP3K2, CD320, VAMP1, SLC41A2,
CCNC, ZDHHC3, CUTC, RAPGEF6, ELAVL1, NSL1, EIF1, ALDH6A1, NUDT9, FBXO21, ETFB, SRSF5, TRMT10C, SAPCD2, COQ4, ALG11, MRPL32, DNAJC30, MRPS18A, RBM7, PLSCR3, ZC3H7A, METTL25, COPG1, PLGRKT,
SRP72, STIM2, PEG3, TINF2, SNAPC3, AP3B1, SH3BP2, CTNNB1, IER5L, CAMK1, RINT1, MED17, NCOA5, SNRNP200, PPP2R2D, CRIP1, ALG8, INTS5, RUNDC3A, LYRM2, PIK3C2A, GPN3, PPHLN1, GSTP1, LHFPL5,
MRPS18B, TK2, SLC29A2, MOB4, SCYL2, FAM219B, ANKRD9, RANBP6, ZFP36, ANKHD1, ZZEF1, TIPARP, PGP, SOD1, API5, DDX1, PLIN2, YWHAQ, EIF4G2, LYPLA1, TTLL7, NTN1, GEMIN5, ANO6, SNX5,
PMEPA1, TTC19, RPS6KA2, HMGB3, ITM2B, VPS33A, RFLNB, WDR18, TBC1D15, COPS7B, DDX56, KHDRBS3, SPECC1, DNM1L, TRMT61B, MAPK8, WDR45B, DNAJA2, DDX46, USP22, PEX10, ZMYND19, SLC38A2, RRP15, CCNL1,
PPP1R7, OS9, TMEM219, CTBP1, CMTR2, DDX27, CRAT, HS6ST1, UBE2B, TRPM7, HMGXB3, POLR1HASP, UVSSA, ASAH1, HS2ST1, PAF1, RAD23A, CORO1C, SLC30A5, IRF1, PTEN, SNRPD2, MIEF1, ATP6AP2, HYLS1,
STRAP, SMARCB1, SSBP2, CNNM4, MAK16, AKT2, HDHD5, DHX15, SHISA5, PDPK1, MGA, AMDHD2, CGGBP1, MIR21, DZIP1L, HMOX2, NARS1, CFDP1, RBM5, HNRNPAB, SIK1, USP53, AIFM1, TSR1, SF3A3,
ODF2L, CEP350, POFUT1, MLYCD, SCARB2, TNFRSF1B, RHOB, NDUFAF4, TOR1B, UCK1, SLC23A2, OPA1, YJU2B, FAR1, DYNC1LI2, AP4E1, LIN7C, YTHDC1, DMAC2L, SLC1A4, MOB2, PPM1E, AQP11, EIF2B1, TAOK3,
SNX17, NIT2, GGA3, ATP2A2, NOP56, TSTD3P, LFNG, ZCCHC17, ELL, DHX30, TTC7A, RRN3, PPIH, ZC3H13, COL18A1, LEO1, GATM, ITSN1, PHF20, RNF10, MT1A, PAFAH1B2, SNU13, PSPC1, ADPGK,
RPL36AL, LRRC20, AHCYL1, WDFY3, ATP5F1C, RAB3GAP2, VAMP3, MARCHF3, EIF2B5, TAX1BP3, CAND1, EPC1, ZDHHC20, LYPLAL1, DPP7, NIPSNAP2, PTPRA, CFL1, IRX3, YIPF3, FKBP7, EXOSC10, METTL22, PPT1, EIF4E2,
CHKA, MEGF10, CELF6, FAF1, GLT8D2, ZDHHC5, ABCC1, SELENOW, MIF, GOSR1, PARM1, EXOSC7, THADA, SPART, RMND5A, DDIT3, ZDHHC16, DNAJB6, SSR3, TSPYL2, BGN, PSMG2, FZD7, WDR12, TRAPPC3,
RNF187, SAFB2, EML4, SENP5, PRM1, NAPA, MRPL1, SEC61B, BCDIN3D, SELENOS, FOXN2, CDK10, KCNQ1OT1, BSG, TBC1D20, SRSF2, TERF1, BZW2, ACTG1, OSBPL8, ANKRD46, TBC1D7, SUN2, SNX18, SERTAD1,
LACTB2, UBAP1, SMIM13, YWHAG, TRIT1, KDM1B, ZFP62, SSNA1, C1D, ERRFI1, MINDY3, NDEL1, USP8, PSMG3, RDH13, KCNK12, USP39, PPIE, FITM2, CENPT, PSAP, BLOC1S6, DDX5, GXYLT1, PHF23,
JAM3, SVOP, RFXAP, SDF2, GNB1L, NRF1, ARL5B, NGLY1, PDIA3, CDH15, FLNA, ZNRD2, GNPNAT1, CLK4, ARHGEF17, ZDHHC6, RNF20, TMEM119, APC, MPDU1, BCL7B, KMT5B, LYAR, IER5, TMED9,
PPIL3, TPM1, PIK3R2, CDK5R1, UTP20, MKI67, RPS15A, FAM20C, NSRP1, ZSWIM8, WDR7, EMG1, ATP23, NXF1, GGCX, THOC5, KPNA1, GPATCH3, DFFA, SEPTIN7, NARS2, TIMM22, NABP1, BRIX1, LDLR,
MRPL39, INTS12, GTF3C6, VGLL4, SCG3, NOP58, LRIG3, MIB1, TMEM168, RABGGTA, CNKSR3, CREG1, HNRNPM, DENND6A, PSIP1, FBXW8, OAZ1, HDAC11, THBS1, SUMO3, PELP1, CDPF1, CCDC15, NDFIP1, HAX1,
TAF8, WDR5, CNIH4, BLTP3B, PCIF1, HSD17B10, RXYLT1, HTATSF1, ATOSA, GCLC, GMPPA, EXOSC6, FADS2, JMY, KDM1A, AFG3L2, UBE3A, ZFAND3, GPAM, RACK1, CCDC90B, DOLK, TMED4, FPGS, USP46,
RPS19, MRPL3, PTMS, FBXO34, TSPAN14, TRIB1, TMF1, RPL13A, USP24, CCDC93, SDCBP, DCAF1, ENTREP3, DUSP11, ZCRB1, PTGES3, RFK, BICD2, ADPRH, RPTOR, MICU2, MYBL2, MRPL13, ARHGAP11A, FKBP3,
CCL25, CTH, ETAA1, AAMDC, NOB1, NRDC, UBR5, PSMD2, TRIM32, DNAJC5, CKMT1A, MTERF3, TMEM208, WDTC1, DHX9, PTCD2, CTPS1, UBE2J2, ACTN1, CNOT8, INTS11, SRPK1, COPS8, USP28, MIPEP,
RAB3IP, PARK7, COXFA4, JTB, COX15, VEGFA, ABL2, LMNA, H3-3A, PRELID3B, HMGXB4, SLC30A9, H2AC13, GLIPR2, CPSF7, USP27X, FKBP1A, LMNB1, SWI5, ITSN2, ABRAXAS1, TBC1D5, PODNL1, EIF5B, MPLKIP,
RPS28, XPO1, ZC2HC1A, DERL2, APRT, SURF2, METTL23, NPAS1, USP15, UBE2C, EGFR, VAPB, YLPM1, UST, NDUFA9, MUL1, RBM22, H1-4, ENGASE, COL4A1, RPL28, RABIF, EPHB3, GPATCH8, PRPS2,
POLR2A, NUP54, MYO19, ANKLE2, HSP90AB1, SNRPG, PUS7, GET1, APPBP2, NMNAT1, RAD1, GTF3C1, CEP95, TTC4, AIF1L, ODAD4, KIDINS220, NDUFB5, BRD2, GATC, SAAL1, MAP1S, MRPL44, HYCC1, AJUBA,
LETMD1, MED22, LRCH1, ZC3H18, TRIM28, APEX1, NUP188, NCDN, PAIP2, SEPTIN11, GGPS1, PAIP2B, MAPK8IP3, MXRA7, SMARCC1, GRB2, TIMM44, TPH2, KLHL7, CCDC66, NUP37, DAD1, CEBPZ, CLASRP, ELOVL2,
ALG3, XRCC4, SPTLC1, NABP2, STARD6, DCUN1D2, ADORA2B, LAMTOR1, SKIC8, C1QBP, TPM2, COASY, KANK2, BRD7, HIRIP3, RPS26, THOC1, SLC35B1, RGS16, PISD, BTF3L4, KCNK3, SEC61A2, KDM5B, TRMT112,
RPAP1, TEX30, RUFY1, GEMIN4, PHF21B, SMARCAD1, ANKMY2, SPOP, VOPP1, ORC1, BRMS1, LIPT2, CCT6B, STAU1, LRATD1, REV3L, CAPRIN1, NDUFV2, H1-2, G3BP1, PRPF19, MITD1, PARPBP, CPOX, TAMM41,
BBS12, BPNT2, TLCD1, POFUT2, TRAPPC2L, FBXO10, TIMM9, CSRNP2, WDR91, PRPF39, AKIRIN1, COL5A1, VAC14, TRUB2, ACTL6B, RNU11, LTA4H, MRPL58, VTA1, CDC14A, SNRPC, PTPRVP, BRPF3, SFXN4, NMT1,
HS3ST3A1, NAA35, COMMD2, MAEA, GFM1, GNL2, AP2A2, RNF126, NARF, SIGMAR1, ARL8B, TMEM167B, KIF1B, CCT5, NELFB, UBE3C, BACH1, MSRB3, FRMD6, DDI2, TNFRSF12A, WDR70, RPL9, PEPD, RPS6KA5,
SECISBP2, FASTKD4, NDUFA10, FAM222B, SRXN1, TAB1, ZNF318, ARHGDIA, ARIH1, MAPK1, DIDO1, PSKH1, GCFC2, TBX1, TAX1BP1, KANSL1, GTF3C3, ESYT2, GUF1, CDC42EP4, NAA16, MED28, GANAB, MEIS1, CENPW,
UBE2D1, BRD1, ENTPD5, XRN2, AASDH, AFG3L1P, S100A13, MARCHF7, BPNT1, RBM27, MRTFB, TMEM126B, COX4I1, CARNS1, TPD52L2, UQCRC1, TOMM70, PTCD3, PPWD1, APPL2, DNAJC19, SKA3, COPS6, ECD, PHYKPL,
ATP6V0A1, HNRNPU, RPS9, HDAC3, TRIAP1, CHUK, USP21, FXN, ZNF276, TRIM59, CAD, FAF2, SMG1, TMEM131, RNF111, RC3H1, MRPL15, HOOK3, CTBS, HUS1, TAF3, MMADHC, PITPNC1, SEPTIN2, SCRT1,
OLA1, MXI1, ISCU, RPS20, TPP2, DEGS1, PKP2, ACP2, TTC9C, DES, CIAO3, RPL18, SFR1, TAF5, PINX1, TCP1, MTMR9, ATAD1, RPLP2, TOMM7, TGDS, TOP2A, EIF4G1, NSMCE4A, TSC1,
RPL41, MALAT1, CRNKL1, MXD1, NSFL1C, TOM1L2, RNF8, CHAC1, RPH3A, PNMA8B, METTL21A, CBY1, BLCAP, INTS14, IRAK2, ACBD3, PEX5L, DLST, HTRA2, PSAT1, MMAB, MFSD1, MIR212, FAM162A, SBNO2,
CDC42EP1, RAD51, TPT1, ATP11C, RPUSD4, CHPF, HAUS2, MRPL12, HPS5, IQCC, SPRYD4, ESPL1, E2F8, MAP3K14, TAOK1, SMC2, VPS16, TRAP1, STAM2, GNB2, SF3B3, ETNK1, ARF4, TASP1, PAK2,
SLC31A2, MED21, SLC5A3, CCNB2, VTI1A, RPL14, XRN1, DGAT2, SLC27A4, SAMM50, DDX21, RPS27, CRBN, SND1, IST1, AHDC1, STX18, PSMD4, CLNS1A, DPM1, PSMD11, RAB11A, COQ2, BLM, DDX47,
POLR2H, SLC6A15, RPUSD3, ANAPC2, SMCR8, FAM117B, PTRHD1, NOTCH2, WIPI2, YEATS4, WBP1L, HNRNPL, LMAN1, NIT1, SERAC1, TCTA, MOB1B, ZBTB45, STK17B, CASP3, TOE1, RPS10, BOLA3, MFAP3, UTP15,
GADD45GIP1, BAX, LBH, AKAP13, IQSEC3, AMOTL2, OGDHL, FAM163B, RNF19A, HSPA8, RIOX2, KLF5, D2HGDH, RNF34, UGGT2, PLCD3, CXCR4, HSPA5, ZBTB11, PDLIM5, ITPRIPL2, BSDC1, CDC20, PRR14L, RAB3GAP1,
ERLIN2, NFYB, ATP6V1B2, BRWD1, SDE2, NCK2, GNL3, FSTL1, SYT14, CPED1, GHR, ATP1A1, MED4, ATP5MC2, LSM2, MIRLET7I, PCCA, DDX55, SFSWAP, RAB3C, H2AZ1, HNRNPA0, VMA12, UAP1L1, SLC9A1,
ODC1, LCORL, ATP6V0C, FBXO42, NPR3, SUN1, EZH2, PCLO, KCNB1, TEFM, GFPT1, KPNB1, METTL9, CBFB, RPLP1, ITM2C, UCHL5, PPID, VAMP2, RUNX2, OLFM3, CHD4, TTC3, SSC5D, TWNK,
TBL2, TIPRL, SCAND1, TMEM179B, SNIP1, PTGR3, SQSTM1, POLDIP2, CIAPIN1, POR, SESN2, PTPN23, CDK7, ARFGEF2, CENPF, ANO8, UQCR11, CAVIN1, GTF2B, BAG1, CALB1, PSMB2, PIEZO1, MRPL30, WDR81,
WDR27, SIRAL1, TGS1, SGPP2, POLR3K, MAPK14, NUP214, ARL14EP, TNRC18, CNN3, TAOK2, NUP155, CLPTM1L, HNRNPA1, GSS, BAMBI, GTF2A2, PGGT1B, TMEM38A, SEC61A1, TMEM97, CSPG4, ZFYVE21, GAR1, CHAF1A,
KHSRP, KATNA1, CCDC43, PRKAR1A, ZBTB48, REXO2, TBP, BRPF1, ATP7A, CPLX3, DERA, EID2, CHRNA1, ZWILCH, EIF2B4, PURB, MAX, MARCHF8, PHF20L1, SETD2, ABI1, PSMD3, RAB22A, SEZ6, UNC5B,
ATP1B3, TUBB3, SC5D, ARL6IP5, SKP2, NXN, COG6, RGS17, AP3B2, PRELID1, PLEKHA3, RBAK, RANBP1, VCL, PTTG1IP, FOXN4, DOHH, NAPB, NOL9, STARD7, THAP11, CYB5R3, POLR3D, AZIN2, PTPN11,
ARPC5L, LMTK2, PDLIM4, TOP3B, MCMBP, DDX10, ADH5, CBARP, MPV17L2, FUS, MAP2K7, FKBP5, SRP19, PPIL4, STT3A, CYB5R4, RBM18, DNM3, NOL3, LMF1, UQCRFS1, HSBP1, RPL22, EXOSC9, FAM168A,
GABPB1, TMEM132A, IRX2, ERN1, DISP2, ENDOG, DNER, HSPG2, RNPS1, ELOA, SMC3, DEDD, RABL3, DFFB, VDAC2, H4C14, NOL10, COPS5, POLD2, TMPO, SKIL, DMAP1, PSMA1, BMS1, PRMT7,
DHRS7, PPP4R3A, PCDH19, TMEM209, PRPF40A, CKB, ATP5F1B, YTHDF3, MANF, SCG5, CCDC57, GABPB2, GSN, RNF217, TMEM14C, CHMP6, VPS25, ACAT2, BIRC5, EEF1AKMT1, ZWINT, SNHG10, SLX9, MRPS6, PRRC2B,
H3-3B, SNUPN, POLD3, MAP1LC3B, PTAR1, NEUROD4, RBM39, MLLT11, MAPK6, AGTRAP, GPR107, NOP14, TOB1, JPT1, IMMT, SNORD104, JOSD1, FAU, CENPO, PDIA6, MRPS24, KRT10, ZNRF3, RCE1, NOP2,
CDCA7L, TNFSF9, GLYR1, EPS15L1, CMTM6, PIGQ, RARS1, PTPN13, PMS1, RPL11, MRS2, MAP2K5, GLRX3, LUC7L2, SRRM1, DDX39B, VWA8, SLC39A13, SH3BGRL3, MIMS1, ACSL1, BDP1, GAREM1, GIGYF2, EMC1,
CPNE8, CIB1, MTFMT, ATXN7L3B, ZSWIM6, SEC16B, KPNA4, RETREG2, GADD45G, METTL5, VPS37A, COPZ1, SRFBP1, MDH2, NDUFA12, CCT8, ISY1, ORC5, PSMB1, ASNS, HGS, PSMB3, MRPS28, TMEM214, MKRN2,
NAT10, RIPOR1, COX7A2, TIMM50, TTC17, ALG5, PIGL, FOCAD, PSMD12, LIN37, FHL3, ACTR1A, CDK4, PVT1, FADS1, BHLHE41, PPP2R5E, PHF7, PPP2R1A, PTDSS2, PRKRA, TPCN1, COQ9, BAHCC1, CHSY1,
MPND, NIBAN3, CALU, KLHL22, CIAO1, AP1G1, RAB37, CAPZA2, GLRA3, SLC25A4, MTG2, PTCD1, BAIAP2, ALG10B, ARHGAP42, ZNF106, UBE2F, PIGW, ECI1, ARFRP1, HES1, SYT4, FUBP1, EIF3B, GAS5,
TRA2A, HSPA9, MORF4L1, PABPC1, MRPL49, SPEN, PPIF, DYNLL1, CARHSP1, SNHG3, NRIP1, NR6A1, PRRC2A, USP18, STXBP5L, WDR1, EIF3C, ADARB1, ACTR3B, ID2, CEP63, PTPA, SRRM2, PPP1R8, MAP3K4,
AGK, FSTL5, SAR1B, ENTR1, KLHL20, PDIK1L, CPSF6, SYN1, FGFR1, KLHDC4, ARPC1A, SDC4, ERP29, TRIM36, RNF135, ULK2, HP1BP3, GPR108, MRPS27, SNRNP27, STK24, MTF2, CALCRL, MYSM1, POLR2E,
CHCHD6, CAPNS1, REM1, MSMO1, SPRY4, PYGB, MYL6, JAK1, PSMD6, FGGY, LRRK2, PGM2, MIR758, MPHOSPH10, HERC2, RPL38, FADD, TRMT11, H3C8, BRIP1, GATA2, MIX23, NAA60, MTCL1, TXNL1,
CASC3, NDUFA6, BBS5, SLC25A46, CTDSPL2, CHERP, FRA10AC1, WDR33, MALL, GLS, ARFGAP1, IDH3A, ZC3H8, MRPL17, LATS1, ADAT1, GPT2, SDHA, PSMB5, SARM1, SIPA1, CNNM3, LOX, OAF, SCG2,
HERPUD2, VPS9D1, ARL4D, AACS, E2F4, ZCCHC4, PPIC, BBOF1, PLA2G3, UBE2D3, AASDHPPT, ATP5MF, SPC24, CDC42, SMG5, MCOLN1, GLG1, SRSF6, UHMK1, TNFAIP2, POLR1C, BCL2L13, RARS2, ASB3, COX18,
NOA1, SMIM5, LRRC59, GPR6, SHLD2, DLX3, CDC42SE2, CPZ, PIN1, MKS1, ARL5A, BTAF1, AMACR, SLC16A10, FBRSL1, TBC1D24, SRSF4, OSBPL6, SLC25A3, TGOLN2, UCN, NAA30, CCDC47, TUBB6, LRP11,
PXN, MBIP, ABHD16A, FIGNL1, ULK1, DGUOK, P4HB, XPA, CSRP1, ETS1, PFDN2, PLAAT3, PPA1, BRAP, CLIC1, GRPEL2, PLEKHM3, TARS3, ZKSCAN1, NDUFA2, TMEM258, KIF20A, CUL4A, SNED1, BRCA2,
CHMP2A, RPS6, ESCO1, CD81, XPO6, SREK1IP1, EDC4, EHD1, TRDMT1, CERS2, GATD1, GADD45A, PIM1, FGF12, SEH1L, LSM14A, CCDC134, COPB1, NR1D2, PTGS2, PLXNA1, AP1B1, MRPS5, WARS2, SIRT1,
RALGAPB, NDUFA8, COX8A, LLPH, TAF13, COMMD3, SNRPE, PRKCSH, TSN, TMEM129, KAT6A, VGF, SLBP, GALNT11, SLC5A6, GLO1, TMX4, RCN1, NUDT4, TIPE1, HSF1, NSUN3, PHTF2, CEP78, TRIM24,
LEMD2, CLK2, SLC7A6OS, GNB1, PMPCA, TMEM130, SMPD3, RPL37A, DNAJC11, RNF41, MFN1, DPY19L2, SSBP3, SMAD7, SIAH2, ADCY7, TXNL4A, PYURF, USP5, GDPGP1, THNSL1, GALK1, DYNC2LI1, GNAI3, SH2B3,
ALKBH7, ARHGAP10, MFSD12, RNF14, SEC24D, NDUFAB1, HCN3, OSBPL2, MAP2K3, KLF10, FLVCR1, DEPDC7, MTBP, BTG1, POLR2D, ACBD4, UBB, KDM5C, SNRNP48, CDC42EP3, RING1, PCYOX1, BCL7A, EMD, MTIF2,
ZDHHC17, CHCHD1, METTL16, GADD45B, PEX14, EFNB1, AKAP1, UBE2T, SDC2, EMC6, INPP5B, NDUFB10, TOP1MT, USP9X, RHBDD1, GLUL, MAP2K2, CCT4, LSM10, NCOA7, EIF1AX, SLC71A1, IDH1, NUDT16L1, MAVS,
MCTS2, PFDN5, OSGEP, ATXN10, NSF, NELFA, GSTCD, FHIP1B, TLNRD1, SYS1, PITX2, OXA1L, SPCS2, STK4, AMMECR1, CHRND, CAT, ZFC3H1

Experiment (factor, cell type, genome): REST MYOCYTE MM9
